# thyroid gland development (GO:0030878)

Organism: Danio rerio
Source: FishEnrichr library GO Biological Process 2018
Set type: genes annotated to a Gene Ontology biological process

Genes (17):
- bcl2l1 (BCL2 like 1)
- fgf8a (fibroblast growth factor 8a)
- gata5 (GATA binding protein 5)
- hand2 (heart and neural crest derivatives expressed 2)
- hhex (hematopoietically expressed homeobox)
- jag1a (jagged canonical Notch ligand 1a)
- jag1b (jagged canonical Notch ligand 1b)
- kdrl (kinase insert domain receptor like)
- nkx2
- ntn1a (netrin 1a)
- pax2a (paired box 2a)
- slc16a2 (solute carrier family 16 member 2)
- tal1 (T-cell acute lymphocytic leukemia 1)
- thraa (thyroid hormone receptor alpha a)
- thrab (thyroid hormone receptor alpha b)
- thrb (thyroid hormone receptor beta)
- vegfaa (vascular endothelial growth factor Aa)
